GO term: ribosomal protein import into nucleus
Species: Saccharomyces cerevisiae S288C
Database: Gene Ontology annotations
Description: The directed movement of a ribosomal protein from the cytoplasm into the nucleus, across the nuclear membrane. At least some ribosomal proteins, including rpl12, uses the importin 11 pathway as a major route into the nucleus.
Identifier: GO:0006610
Synonyms: ribosomal protein import into cell nucleus; ribosomal protein transport from cytoplasm to nucleus; ribosomal protein-nucleus import
Parent terms: is a protein import into nucleus
Aspect: biological process
Evidence codes: IMP mutant phenotype

Genes annotated directly (2):
- BCL1 (ribosomal protein chaperone BCL1): involved in, IMP PMID:41909949
- ACL1 (ribosomal protein chaperone ACL1): involved in, IMP PMID:41909949
